GO term: histone H3K4me/H3K4me2/H3K4me3 demethylase activity
Species: Canis lupus familiaris
Database: Gene Ontology annotations
Description: Catalysis of the removal of a methyl group from a tri, a di or a monomethyl-lysine residue at position 4 of the histone H3 protein. This is a dioxygenase reaction that is dependent on Fe(II) and 2-oxoglutarate.
Identifier: GO:0034647
Synonyms: histone demethylase activity (H3-K4-me3 specific); histone demethylase activity (H3-trimethyl-K4 specific); histone H3-tri/di/monomethyl-lysine-4 demethylase activity
Parent terms: is a 2-oxoglutarate-dependent dioxygenase activity; is a histone H3K4 demethylase activity
Aspect: molecular function
Evidence codes: IBA biological aspect of ancestor; IEA electronic annotation; ISS sequence or structural similarity

Genes annotated directly (5):
- KDM5A (lysine demethylase 5A): enables, IEA; IBA
- KDM5B (lysine demethylase 5B): enables, IEA
- KDM5C (lysine demethylase 5C): enables, IEA; IBA; ISS
- KDM5D (lysine (K)-specific demethylase 5D): enables, IEA; ISS; IBA
- RIOX1 (ribosomal oxygenase 1): enables, IEA
